Organism: Homo sapiens
Source: ChEA3 tissue library, upper GI
Content: genes co-expressed with the factor in samples of this tissue

Co-expressed genes (300):
GLYATL3, OR5B12, MTCO1P5, RANP9, ZNF619P1, SCGB1D5P, TRIM39-RPP21, CDY10P, MEAF6P1, ERVV-2, RFC5P1, RP11-60C6.6, RP11-157E21.3, RP11-247I13.6, DUXAP6, RP11-352B15.5, RP11-289E15.1, VN1R67P, RP11-75N20.2, AC113618.2, AC006130.4, RP11-453D16.1, RP11-760D2.4, GEMIN2P2, ATP6V0E1P4,
AC009263.2, AC074375.1, RP11-30P21.2, RP11-629O4.1, C9orf57, RBMY2EP, TEX36, AC097463.2, OR2AT1P, TCEA1P1, TRAV12-3, PSMA2P2, RPS6P23, HSFY3P, PRADC1P1, IGKV1D-27, OR7E26P, ODF1, AC009237.10, RPL12P7, CTD-2233C11.3, RP11-529A4.12, RP11-231E6.3, PPP1R12BP2, RP11-180P8.5,
RP11-107E21.1, TRAV21, SLC35G4, IFNB1, PTCHD3, RP11-401F2.2, YWHAEP1, OR7E158P, USP9YP18, RP11-348A7.1, CTC-535M15.1, RP11-511I11.1, RP11-1081M5.3, LHFPL7, MTCO1P7, GHRH, AC087350.1, RP5-1049N15.2, RP11-219G17.6, BCAS2P1, ZNF679, PGBD4P2, AC068042.1, RBMY2OP, OR5AZ1P,
RP11-106D4.3, TEX46, AL590762.11, RP11-342M1.7, OR1F2P, RP11-107G24.3, CTC-281M20.3, MAP1LC3P, RP11-467L13.4, RP11-363E6.1, BTF3L4P3, UBE2V1P5, DUSP5P2, RP11-116B13.1, OR10V1, PANX3, RBMY2WP, SLC25A1P3, KRT18P64, CLUHP10, RP11-178D12.2, RCC2P1, RP13-492C18.1, NLRP13, IFNWP18,
RP11-162I7.2, RP11-483E23.3, CIAPIN1P, RP11-788M5.3, RIOK3P1, OR10AK1P, AC073264.6, DUXAP1, RP11-332E4.1, KB-1517D11.2, ATP5MFP6, RP5-1116H23.1, RP11-227G15.6, OR4A15, RP11-17E15.1, RP11-326L9.2, RP11-776A13.2, RP11-168J5.2, HSPD1P14, OR51A4, UBE2V1P12, RSL24D1P5, RP5-859I17.3, RP11-456A14.1, OR2B3,
AC098592.6, RP11-310E22.6, RFPL3, GPX5, EIF1AXP2, RP1-69B13.2, RP11-375A20.1, RP11-640N20.9, SMIM12P1, RPS10P18, PCNAP1, TRIML1, TRIM64, RP1-8B22.2, RP11-23B7.4, OR8H2, RP11-107P7.6, RPSAP38, RP11-193H5.7, SOD1P2, CTC-447K7.1, GAGE12B, MTCO1P46, RP11-98H4.4, MS4A18,
ARL2BPP1, OR2T11, KRT18P39, RP11-536C10.15, EIF1P1, AK4P6, CNGA2, CTB-1144G6.5, ALG3P1, RP11-393N21.1, RP11-441A11.1, RP11-654C22.1, UBDP1, VDAC1P5, RPL32P28, SUCLA2P2, RPL35AP4, TUBB4BP4, RP5-1125M8.3, RP1-229K20.9, RP5-930J4.5, RP11-578F21.13, RP11-841C19.4, RP6-166C19.12, RP6-166C19.13,
RP6-166C19.15, RP6-166C19.19, RP6-166C19.21, SERPINA13P, CTC-311G1.2, OR8X1P, HMGN2P39, RP11-335M9.1, DUX4L16, RP11-216M21.9, RP1-137F1.3, OR1G1, MSRB1P1, HSPE1P16, ALDH7A1P4, MRPL40P1, RP4-800O15.3, RP11-1E11.2, PABPC1P6, OR4C7P, DEFT1P2, CTD-2530H12.5, MTND4P25, RP11-428P16.3, CHIAP3,
AC068135.1, SALL4P1, DYNLL1P7, OR11Q1P, MED15P1, KRTAP21-1, RP11-72I18.1, DEFB130A, RP11-1236K1.1, CTD-3020H12.3, RP4-612C19.2, CARS1P1, RP11-228O6.2, RP11-356M17.1, CCL1, RPSAP20, HMGB1P38, PHB1P8, GML, RPS27AP14, IFNWP9, RP11-16O13.1, RP11-756P10.7, RNF19BPX, POLR2CP1,
PAGE1, RP4-591B8.3, RP11-497J7.4, MTND4LP3, RP11-126F18.2, RP11-278L15.3, RP5-964H19.2, RP11-692E14.1, RPL31P53, RP11-160N1.8, OR4M2, RP11-126O22.11, RP11-471M2.4, OR10X1, PROZ, HSPD1P3, RP5-926E3.1, RP3-354J5.3, CICP26, RP4-552O12.1, MTND4P28, RP11-402G3.6, OR1I1, PRAMEF4, RP11-583F24.5,
MRPS35P3, RP11-512N21.1, NXPH1, TRDV3, RP5-1136G13.1, NXPE2P1, KRT8P29, CTD-2335O3.2, NDUFB10P1, MTND4LP2, SNURFL, AC092580.1, CTC-457E21.4, MTND2P39, LCE2A, CTB-60B18.6, C10orf120, RP11-498E11.2, CRIPTOP4, CTB-180A7.8, AC000077.2, CPXCR1, PGGT1BP2, RP11-156F23.2, SIGLEC30P,
RP11-104D21.2, RP11-97I14.1, RP11-80F22.8, DYTN, RP11-467N20.6, EFCAB14P1, GU182352.1, NDUFS5P6, MTCYBP13, OR5M9, CLEC6A, MRPL57P1, SPINT4, RP11-114H7.2, UBTFL3, MBD3L2, AC024082.3, RP11-215G15.4, CYP11B2, CTC-661I16.2, RP11-478H16.1, SIGLEC20P, SPMIP7, HNRNPCP9, BCL2L12P1

Transcription factor: FIGLA (folliculogenesis specific bHLH transcription factor)
